# RNA 7-methylguanosine cap binding

Organism: Aspergillus nidulans FGSC A4
Source: Gene Ontology annotations
Aspect: molecular function
Evidence codes: IBA biological aspect of ancestor; IEA electronic annotation

Binding to a 7-methylguanosine group added cotranscriptionally to the 5' end of RNA molecules transcribed by polymerase II.

Genes annotated directly (2):
- ANIA_00266 (NCBP3 domain-containing protein): enables, IEA
- ANIA_07492 (putative mRNA decapping hydrolase): enables, IBA; IEA

Genes annotated directly: enables, IBA (4):
- ANIA_08191 (eukaryotic translation initiation factor 4E)
- ANIA_01080 (eukaryotic translation initiation factor 4E)
- ANIA_06142 (nuclear cap-binding protein subunit CBC2)
- ANIA_03411 (eukaryotic translation initiation factor 4E)

Identifier: GO:0000340
Synonyms: RNA m7G cap binding
Parent terms: is a RNA cap binding
